Organism: Homo sapiens
Source: Harmonizome dataset GeneRIF Biological Term Annotations
Set type: biological term
Association: gene-biological term associations from literature-supported statements describing functions of genes
Measurement: association by literature curation

Genes (193):
RLBP1, OPTN, ABCA4, SLC39A2, IGF1, MMP2, SLC19A3, CXCL8, SLC39A4, SLC24A5, CREB3L1, MTTP, SERPINA5, RPSA, ILK, DRD2, PDGFRA, FCRLA, EPO, IL33, FLT1, APC, PPP2CA, FOXN1, NF2,
SERPINF1, ABCC1, GLP1R, GNAQ, ATP6AP2, LOXL1, TNF, FGFR1, MMP7, TRPV6, BCO1, ADORA1, DCT, CASP3, SOX9, MIR155, PPARG, CD46, FGFR2, FBLN2, PPARA, ABCB1, AHR, RHOA, PRKAA1,
EDNRA, AIFM1, IDO1, RAC1, SRPK1, TLR4, ADCYAP1, RAB27A, SNAI1, PARK7, IL6, JAK2, BDKRB1, LGALS1, IL6R, EPAS1, KDR, TNFSF12, OCA2, CFTR, MIR9-1, CCL2, NFKB1, APOE, ICAM1,
PDPN, HGF, NOS2, BEST1, AQP3, TGFB2, RPE65, PTX3, LINC00575, VEGFA, IL1B, TULP1, MERTK, IL1A, COL1A1, ITGA9, IFNG, CASP5, CDC14A, NOTCH1, ORAI1, NFE2L2, IGFBP3, BMP4, STIM1,
CDC14B, CFB, RBP3, CST3, ABCC3, THBS1, SLC5A6, ADORA3, TRPV5, AGER, CFH, MSN, MMP9, BPI, TIMP1, PPARD, OPN4, CHRM1, GPR39, TH, SPARC, ABCB5, MAPK14, TNFRSF12A, IL17A,
OTX1, HMOX1, HTRA1, KL, CYP27A1, PIK3CA, SLC7A1, SOX10, SLC19A2, HP, RGR, PADI2, TEAD1, MBTPS1, ADORA2A, ITGA5, ASCL1, CYGB, OPN1SW, OTX2, PHB1, EDNRB, MAPK8, PLAU, MYO7A,
NLRP3, TIMP3, ANOS1, POMC, PARP1, PRKAA2, CLDN5, CNR2, MC1R, TGFB1, ORM1, NGB, ABCC5, TUB, LEP, CNR1, ALB, KCNQ1, IFNB1, ABCC4, JUN, CD59, CNTF, OPTC, BCL2L1,
HIF1A, EDN1, RAI14, MITF, LTBP1, PLA2G6, SQSTM1, PRDX3, CD44, BDKRB2, HADHA, PTGS2, FABP5, BCO2, ST3GAL5, MIR93, VIP, FGF7

Gene set: pigment
